Relations of Homo sapiens ACTA2 in curated interaction databases, through Pathway Commons

ACTA2 interacts with AARS1 (BioGRID) [PMID 22939629]; ABRA (BioGRID) [PMID 33961781]; ACTA1 (BioGRID) [PMID 33961781]; ACTB (BioGRID) [PMID 33961781]; ACTBL2 (IntAct/BioGRID) [PMID 28514442, 33961781]; ACTC1 (BioGRID) [PMID 22939629]; ACTN2 (IntAct) [PMID 9501083]; ACTR1A (BioGRID) [PMID 33961781]; ADAM19 (BioGRID) [PMID 33961781]; ADAM21 (IntAct/BioGRID) [PMID 28514442, 33961781]; ADARB1 (BioGRID) [PMID 32433965]; ADRA1D (IntAct/BioGRID) [PMID 18468998]; AFM (IntAct/BioGRID) [PMID 28514442, 33961781]; AKIRIN2 (BioGRID) [PMID 33961781]; ALKAL2 (BioGRID) [PMID 33961781]; ALOX12 (BioGRID) [PMID 17379189]; ANGPTL8 (BioGRID) [PMID 33961781]; ANKRD33 (BioGRID) [PMID 33961781]; APBB1IP (BioGRID) [PMID 33961781]; ARAF (IntAct/BioGRID) [PMID 25852190]; ARMC10 (BioGRID) [PMID 33961781]; BAP1 (BioGRID) [PMID 35446349]; BCL7C (IntAct/BioGRID) [PMID 28514442]; BMI1 (IntAct) [PMID 34316702]; BRD7 (BioGRID) [PMID 30940648].
ACTA2 interacts with BUB3 (IntAct/BioGRID) [PMID 28514442, 33961781]; C7orf33 (BioGRID) [PMID 33961781]; C9orf43 (IntAct/BioGRID) [PMID 28514442, 33961781]; CALCB (BioGRID) [PMID 33961781]; CALML5 (BioGRID) [PMID 24981860]; CAND1 (IntAct/BioGRID) [PMID 21145461]; CAP1 (IntAct/BioGRID) [PMID 28514442, 33961781]; CAP2 (IntAct/BioGRID) [PMID 28514442, 33961781]; CAPNS2 (IntAct/BioGRID) [PMID 26186194, 28514442, 33961781]; CASQ2 (IntAct/BioGRID) [PMID 26186194, 28514442, 33961781]; CATSPERE (BioGRID) [PMID 33961781]; CBY1 (BioGRID) [PMID 33961781]; CCT4 (BioGRID/HPRD) [PMID 11580270]; CCT5 (BioGRID/HPRD) [PMID 11580270]; CDK10 (IntAct/BioGRID) [PMID 28514442, 33961781]; CENPC (IntAct/BioGRID) [PMID 28514442, 33961781]; CFAP300 (BioGRID) [PMID 33961781]; CFL1 (BioGRID/HPRD) [PMID 11707283, 35271311]; CFTR (IntAct) [PMID 31324722]; CGN (IntAct/BioGRID) [PMID 28514442, 33961781]; CGREF1 (BioGRID) [PMID 33961781]; CHRM4 (IntAct/BioGRID) [PMID 28514442]; CNN2 (BioGRID) [PMID 22939629]; COPS5 (IntAct/BioGRID) [PMID 21145461]; CPLX4 (IntAct/BioGRID) [PMID 28514442, 33961781].
ACTA2 interacts with CR1L (BioGRID) [PMID 33961781]; CREBBP (BioGRID/HPRD) [PMID 16051665]; CRYAB (BioGRID) [PMID 17590381]; CRYGD (BioGRID) [PMID 33961781]; CTSD (BioGRID) [PMID 24981860]; CUL1 (IntAct/BioGRID) [PMID 21145461]; CUL2 (IntAct/BioGRID) [PMID 21145461]; CUL3 (IntAct/BioGRID) [PMID 21145461]; CUL4B (IntAct/BioGRID) [PMID 21145461]; DBN1 (IntAct/BioGRID) [PMID 28514442, 33961781]; DCTN1 (IntAct/BioGRID) [PMID 28514442]; DCTN3 (BioGRID) [PMID 33961781]; DDX3X (BioGRID) [PMID 34445801]; DEFB135 (BioGRID) [PMID 33961781]; DHCR24 (IntAct/BioGRID) [PMID 26186194, 28514442, 33961781]; DISC1 (IntAct) [PMID 31413325]; DNA2 (BioGRID) [PMID 33961781]; DNASE1 (HPRD) [PMID 11707283]; DRG1 (BioGRID) [PMID 33961781]; DTWD1 (BioGRID) [PMID 33961781]; DUSP10 (IntAct/BioGRID) [PMID 28514442, 33961781]; DUSP16 (BioGRID) [PMID 33961781]; DUSP19 (IntAct/BioGRID) [PMID 26186194, 28514442, 33961781]; DUX4L9 (BioGRID) [PMID 26816005]; EGFR (BioGRID) [PMID 19531499].
ACTA2 interacts with EMCN (BioGRID) [PMID 33961781]; ENOPH1 (BioGRID) [PMID 33961781]; ENTPD6 (BioGRID) [PMID 33961781]; EP300 (BioGRID/HPRD) [PMID 16051665]; ERBB3 (BioGRID) [PMID 24189400]; ERRFI1 (BioGRID) [PMID 24189400]; ETFA (BioGRID) [PMID 33961781]; EXOC3L1 (BioGRID) [PMID 33961781]; FAM120AOS (BioGRID) [PMID 33961781]; FAM227B (BioGRID) [PMID 33961781]; FAM53B (BioGRID) [PMID 33961781]; FBXO30 (BioGRID) [PMID 33961781]; FBXO40 (BioGRID) [PMID 33961781]; FMNL3 (BioGRID) [PMID 33961781]; FNTA (IntAct) [PMID 24981860]; FNTB (IntAct/BioGRID) [PMID 24981860]; FSCN1 (BioGRID) [PMID 22939629]; GABARAPL1 (IntAct) [PMID 20562859]; GABARAPL2 (IntAct) [PMID 20562859]; GC (IntAct/BioGRID/HPRD) [PMID 12119014, 28514442, 33961781]; GCG (BioGRID) [PMID 30713523]; GCNT3 (BioGRID) [PMID 33961781]; GEMIN2 (IntAct/BioGRID) [PMID 28514442, 33961781]; GJA1 (BioGRID) [PMID 35391932]; GM2A (IntAct/BioGRID) [PMID 28514442, 33961781].
ACTA2 interacts with GNAO1 (BioGRID) [PMID 33961781]; GPR34 (BioGRID) [PMID 33961781]; GSN (BioGRID) [PMID 33961781]; GSTP1 (BioGRID) [PMID 22939629]; GUCY2F (BioGRID) [PMID 33961781]; HEXIM1 (BioGRID) [PMID 29845934, 33961781]; HEY1 (BioGRID) [PMID 33961781]; HNF4A (BIND) [PMID 14988562]; HTR2C (IntAct/BioGRID) [PMID 28514442, 33961781]; ICE2 (BioGRID) [PMID 26186194]; IFNG (BioGRID) [PMID 33961781]; IGSF3 (BioGRID) [PMID 33961781]; IL12A (BioGRID) [PMID 33961781]; IL17RE (IntAct/BioGRID) [PMID 28514442]; IL36A (IntAct/BioGRID) [PMID 28514442, 33961781]; IVL (BioGRID) [PMID 24981860]; JADE1 (IntAct/BioGRID) [PMID 24981860]; JUN (IntAct) [PMID 25609649]; KCNMA1 (BioGRID) [PMID 15703204]; KDM1A (BioGRID) [PMID 34079125]; KLF5 (BioGRID) [PMID 29074464]; KLF6 (IntAct) [PMID 35016035]; KLHL1 (BioGRID) [PMID 16982692]; KLHL3 (BioGRID) [PMID 33961781]; KRT78 (BioGRID) [PMID 33961781].
ACTA2 interacts with KRTAP19-6 (BioGRID) [PMID 33961781]; KYNU (BioGRID) [PMID 33961781]; LARP7 (BioGRID) [PMID 29845934]; LCMT2 (BioGRID) [PMID 33961781]; LGALS3 (BioGRID) [PMID 24755837]; LGALS7 (BioGRID) [PMID 24981860]; LGALS7B (BioGRID) [PMID 24981860]; LIM2 (IntAct/BioGRID) [PMID 28514442, 33961781]; LINC01587 (BioGRID) [PMID 28514442, 33961781]; LRRC20 (BioGRID) [PMID 33961781]; LRRK2 (IntAct/BioGRID) [PMID 20876399, 21307259]; LRRTM2 (BioGRID) [PMID 26186194]; LY6G5B (BioGRID) [PMID 33961781]; LYSMD3 (BioGRID) [PMID 33961781]; MAP1LC3A (IntAct) [PMID 20562859]; MAP1LC3B (IntAct) [PMID 20562859]; MAP1LC3C (IntAct/BioGRID) [PMID 26186194, 28514442, 33961781]; MAP3K4 (BioGRID) [PMID 33961781]; MAP3K6 (BioGRID) [PMID 33961781]; MAPT (IntAct) [PMID 35063084]; MAS1 (IntAct/BioGRID) [PMID 28514442, 33961781]; MATCAP2 (BioGRID) [PMID 33961781]; MCCC1 (BioGRID) [PMID 33961781]; MCM2 (BioGRID) [PMID 25963833]; MEPCE (BioGRID) [PMID 29845934].
ACTA2 interacts with MFSD4A (BioGRID) [PMID 33961781]; MICU2 (BioGRID) [PMID 33961781]; MINK1 (HPRD) [PMID 15032605]; MOB2 (BioGRID) [PMID 33961781]; MRPL47 (BioGRID) [PMID 22939629]; MRPS2 (BioGRID) [PMID 22939629]; MRPS5 (BioGRID) [PMID 33961781]; MRPS7 (BioGRID) [PMID 22939629]; MTHFS (BioGRID) [PMID 33961781]; MUC1 (IntAct/BioGRID) [PMID 28514442]; MYH10 (BioGRID) [PMID 22939629]; MYH11 (BioGRID) [PMID 22939629]; MYH9 (BioGRID) [PMID 22939629]; MYL1 (HPRD) [PMID 11707283]; MYL12B (IntAct) [PMID 19328794]; MYO1C (BioGRID) [PMID 22939629]; MYOC (BioGRID/HPRD) [PMID 16289162]; NAA11 (BioGRID) [PMID 33961781]; NAA30 (BioGRID) [PMID 33961781]; NAA80 (BioGRID) [PMID 33961781]; NCF1 (BioGRID) [PMID 15618548]; NEK4 (IntAct/BioGRID) [PMID 25798074]; NEXN (IntAct/BioGRID) [PMID 28514442, 33961781]; NFKB1 (IntAct) [PMID 25609649]; NOP56 (BioGRID) [PMID 12777385, 33961781].
ACTA2 interacts with NPB (IntAct/BioGRID) [PMID 28514442, 33961781]; NPTN (BioGRID) [PMID 33961781]; NPVF (BioGRID) [PMID 33961781]; NUDCD2 (BioGRID) [PMID 32665550]; OAZ1 (BioGRID) [PMID 33961781]; OCRL (IntAct) [PMID 25107275]; OR1A1 (BioGRID) [PMID 33961781]; OR7E24 (BioGRID) [PMID 33961781]; OSTM1 (BioGRID) [PMID 33961781]; P2RY10 (BioGRID) [PMID 33961781]; PCNX1 (BioGRID) [PMID 33961781]; PCYT1B (BioGRID/HPRD) [PMID 11580270]; PDCL3 (BioGRID) [PMID 33961781]; PEAR1 (BioGRID) [PMID 33961781]; PECR (BioGRID) [PMID 26186194]; PFN1 (BioGRID) [PMID 35271311]; PFN2 (IntAct/BioGRID) [PMID 28514442, 33961781]; PFN3 (BioGRID) [PMID 33961781]; PGBD1 (BioGRID) [PMID 33961781]; PHACTR2 (IntAct/BioGRID) [PMID 28514442, 33961781]; PIGM (BioGRID) [PMID 33961781]; PILRA (BioGRID) [PMID 33961781]; PKMYT1 (BioGRID) [PMID 33961781]; PLEKHG3 (BioGRID) [PMID 33961781]; PLEKHG6 (IntAct/BioGRID) [PMID 28514442, 33961781].
ACTA2 interacts with PNKP (BioGRID) [PMID 33961781]; PNMA1 (IntAct/BioGRID) [PMID 26186194, 28514442, 33961781]; POF1B (BioGRID) [PMID 24981860]; POTEKP (BioGRID) [PMID 33961781]; PPP1R1A (IntAct/BioGRID) [PMID 26186194, 28514442]; PPT1 (BioGRID) [PMID 26217791]; PRG2 (BioGRID) [PMID 26186194]; PRKCD (HPRD) [PMID 10628374]; PRKN (BioGRID) [PMID 24244333]; PRR34 (BioGRID) [PMID 33961781]; PSPN (BioGRID) [PMID 33961781]; PTPRZ1 (BioGRID) [PMID 33961781]; RAB24 (BioGRID) [PMID 33961781]; RALY (BioGRID) [PMID 33961781]; RANBP17 (BioGRID) [PMID 33961781]; RBM17 (IntAct/BioGRID) [PMID 28514442, 33961781]; RBM18 (IntAct/BioGRID) [PMID 26186194, 28514442]; RBM39 (BioGRID) [PMID 28302793]; RECQL4 (BioGRID) [PMID 29229926]; REG3A (IntAct/BioGRID) [PMID 28514442, 33961781]; RHOA (BioGRID) [PMID 31871319]; RHOF (BioGRID) [PMID 31871319]; RHOG (BioGRID) [PMID 31871319]; RNASE3 (IntAct/BioGRID) [PMID 28514442, 33961781]; RND3 (BioGRID) [PMID 31871319].
ACTA2 interacts with RNF183 (BioGRID) [PMID 33961781]; RNF216 (BioGRID) [PMID 33961781]; RNF217 (IntAct/BioGRID) [PMID 28514442, 33961781]; RPA1 (BioGRID) [PMID 24332808]; RPA2 (BioGRID) [PMID 24332808]; RPA3 (BioGRID) [PMID 24332808]; RPL10A (BioGRID) [PMID 22939629]; RPL14 (BioGRID) [PMID 22939629]; RPL17 (BioGRID) [PMID 22939629]; RPL18 (BioGRID) [PMID 22939629]; RPL23 (BioGRID) [PMID 33961781]; RPL7A (BioGRID) [PMID 22939629]; RPS15A (BioGRID) [PMID 22939629]; RPS16 (BioGRID) [PMID 22939629]; RPS23 (BioGRID) [PMID 22939629]; RPS26 (BioGRID) [PMID 22939629]; RPS4X (BioGRID) [PMID 22939629]; RUFY1 (BioGRID) [PMID 36282215]; RYK (BioGRID) [PMID 33961781]; SAMD4B (IntAct/BioGRID) [PMID 28514442, 33961781]; SCARB2 (IntAct) [PMID 30833792]; SCGB1A1 (IntAct/BioGRID) [PMID 28514442, 33961781]; SCIN (BioGRID) [PMID 33961781]; SCMH1 (IntAct/BioGRID) [PMID 28514442, 33961781]; SELE (BioGRID) [PMID 8609175].
ACTA2 interacts with SERP2 (BioGRID) [PMID 33961781]; SERPINB5 (BioGRID) [PMID 24981860]; SFN (BioGRID) [PMID 24981860]; SGTB (BioGRID) [PMID 33961781]; SHBG (BIND/BioGRID/HPRD) [PMID 15862967]; SIDT2 (BioGRID) [PMID 33961781]; SIRT2 (BioGRID) [PMID 35066290]; SIX3 (BioGRID) [PMID 33961781]; SLC9A5 (BioGRID) [PMID 33961781]; SLCO1B3 (BioGRID) [PMID 33961781]; SMURF2 (BioGRID) [PMID 23973329]; SNTA1 (HPRD) [PMID 9512352]; SPATA22 (IntAct/BioGRID) [PMID 28514442, 33961781]; SPRTN (BioGRID) [PMID 33567341]; SPTAN1 (BioGRID) [PMID 22939629]; SRSF5 (BioGRID) [PMID 33961781]; SSH1 (IntAct/BioGRID) [PMID 28514442, 33961781]; ST8SIA4 (IntAct/BioGRID) [PMID 28514442, 33961781]; STARD6 (BioGRID) [PMID 33961781]; STAU1 (BioGRID) [PMID 36232890]; STUB1 (BioGRID) [PMID 36108743]; SV2A (BioGRID) [PMID 33961781]; SYTL5 (BioGRID) [PMID 33961781]; TCP11L2 (IntAct/BioGRID) [PMID 28514442, 33961781]; TEAD4 (BioGRID) [PMID 33961781].
ACTA2 interacts with TES (BioGRID) [PMID 28378594]; TEX35 (BioGRID) [PMID 33961781]; TEX56P (BioGRID) [PMID 33961781]; TFAP2A (IntAct) [PMID 24835590]; TFCP2 (BioGRID) [PMID 31501420]; TFDP3 (BioGRID) [PMID 26186194, 33961781]; THAP11 (BioGRID) [PMID 26186194]; THRB (IntAct/BioGRID) [PMID 28514442, 33961781]; TMCC2 (BioGRID) [PMID 33961781]; TMEM220 (IntAct/BioGRID) [PMID 28514442, 33961781]; TMEM267 (BioGRID) [PMID 33961781]; TMOD3 (IntAct/BioGRID) [PMID 28514442, 33961781]; TMSB4X (HPRD) [PMID 11812134]; TNNC2 (BioGRID) [PMID 33961781]; TP53 (BioGRID) [PMID 23443559]; TPM1 (BioGRID) [PMID 22939629]; TREX1 (IntAct/BioGRID) [PMID 28514442, 33961781]; TRIM14 (BioGRID) [PMID 29053956]; TRIM21 (BioGRID) [PMID 32051585]; TRIM67 (BioGRID) [PMID 36215168]; TRIM9 (BioGRID) [PMID 25190485]; TSC1 (IntAct) [PMID 17355907]; TTN (IntAct) [PMID 9501083]; TWF2 (IntAct/BioGRID) [PMID 28514442, 33961781]; UBAP1 (BioGRID) [PMID 22939629].
ACTA2 interacts with UBE2M (BioGRID) [PMID 28581483]; UBE3A (BioGRID) [PMID 26506232]; UBL4A (BioGRID) [PMID 23246001]; UBXN4 (BioGRID) [PMID 26186194]; UCHL3 (BioGRID) [PMID 30559450]; UHRF2 (BioGRID) [PMID 33961781]; URI1 (IntAct) [PMID 15923622]; USE1 (IntAct) [PMID 19369418]; USP11 (BioGRID) [PMID 33567341]; VAV1 (IntAct/BioGRID) [PMID 28514442, 33961781]; VENTX (BioGRID) [PMID 33961781]; VMP1 (IntAct/BioGRID) [PMID 30833792]; WASHC1 (BioGRID) [PMID 33961781]; WFDC8 (BioGRID) [PMID 33961781]; WRAP73 (IntAct) [PMID 26675238]; YAP1 (BioGRID) [PMID 31501420]; YBX1 (BioGRID) [PMID 22619371]; YIPF2 (IntAct/BioGRID) [PMID 26186194, 28514442, 33961781]; YWHAB (BioGRID) [PMID 22939629]; YWHAE (BioGRID) [PMID 22939629]; YWHAQ (BioGRID) [PMID 20618440]; YWHAZ (IntAct) [PMID 20618440]; ZMAT3 (IntAct/BioGRID) [PMID 26186194, 28514442, 33961781]; ZMAT5 (IntAct/BioGRID) [PMID 28514442, 33961781]; ZNF284 (BioGRID) [PMID 33961781].
ACTA2 interacts with ZNF433 (IntAct/BioGRID) [PMID 28514442, 33961781]; ZSCAN29 (BioGRID) [PMID 33961781]; ZUP1 (BioGRID) [PMID 29563501]; ZYX (BioGRID) [PMID 22939629].
ACTA2 is in a complex with ACTG2 (CORUM) [PMID 12777385]; BRIX1 (CORUM) [PMID 12777385]; DDX21 (CORUM) [PMID 12777385]; DHX9 (CORUM) [PMID 12777385]; EBNA1BP2 (CORUM) [PMID 12777385]; EEF1A1 (CORUM) [PMID 12777385]; EEF2 (CORUM) [PMID 12777385]; FBL (CORUM) [PMID 12777385]; GNL3 (CORUM) [PMID 12777385]; H1-10 (CORUM) [PMID 12777385]; H1-3 (CORUM) [PMID 12777385]; H2BC14 (CORUM) [PMID 12777385]; HNRNPA1 (CORUM) [PMID 12777385]; HNRNPM (CORUM) [PMID 12777385]; HNRNPU (CORUM) [PMID 12777385]; IGF2BP1 (CORUM) [PMID 12777385]; ILF2 (CORUM) [PMID 12777385]; ILF3 (CORUM) [PMID 12777385]; LUC7L2 (CORUM) [PMID 12777385]; LYAR (CORUM) [PMID 12777385]; MYBBP1A (CORUM) [PMID 12777385]; MYH9 (CORUM) [PMID 16606694]; MYL12A (CORUM) [PMID 16606694]; MYL6 (CORUM) [PMID 16606694]; NAP1L1 (CORUM) [PMID 12777385].
ACTA2 is in a complex with NCL (CORUM) [PMID 12777385]; NOLC1 (CORUM) [PMID 12777385]; NOP56 (CORUM) [PMID 12777385]; NOP58 (CORUM) [PMID 12777385]; NPM1 (CORUM) [PMID 12777385]; PWP1 (CORUM) [PMID 12777385]; RBM28 (CORUM) [PMID 12777385]; RPL10 (CORUM) [PMID 12777385]; RPL10A (CORUM) [PMID 12777385]; RPL11 (CORUM) [PMID 12777385]; RPL12 (CORUM) [PMID 12777385]; RPL13 (CORUM) [PMID 12777385]; RPL13A (CORUM) [PMID 12777385]; RPL14 (CORUM) [PMID 12777385]; RPL15 (CORUM) [PMID 12777385]; RPL17 (CORUM) [PMID 12777385]; RPL18 (CORUM) [PMID 12777385]; RPL18A (CORUM) [PMID 12777385]; RPL19 (CORUM) [PMID 12777385]; RPL21 (CORUM) [PMID 12777385]; RPL22 (CORUM) [PMID 12777385]; RPL23 (CORUM) [PMID 12777385]; RPL23A (CORUM) [PMID 12777385]; RPL24 (CORUM) [PMID 12777385]; RPL26 (CORUM) [PMID 12777385].
ACTA2 is in a complex with RPL27 (CORUM) [PMID 12777385]; RPL27A (CORUM) [PMID 12777385]; RPL28 (CORUM) [PMID 12777385]; RPL29 (CORUM) [PMID 12777385]; RPL3 (CORUM) [PMID 12777385]; RPL30 (CORUM) [PMID 12777385]; RPL31 (CORUM) [PMID 12777385]; RPL32 (CORUM) [PMID 12777385]; RPL35 (CORUM) [PMID 12777385]; RPL35A (CORUM) [PMID 12777385]; RPL36 (CORUM) [PMID 12777385]; RPL36A (CORUM) [PMID 12777385]; RPL37A (CORUM) [PMID 12777385]; RPL39 (CORUM) [PMID 12777385]; RPL4 (CORUM) [PMID 12777385]; RPL5 (CORUM) [PMID 12777385]; RPL6 (CORUM) [PMID 12777385]; RPL7 (CORUM) [PMID 12777385]; RPL7A (CORUM) [PMID 12777385]; RPL8 (CORUM) [PMID 12777385]; RPL9 (CORUM) [PMID 12777385]; RPL9P7 (CORUM) [PMID 12777385]; RPL9P8 (CORUM) [PMID 12777385]; RPLP0 (CORUM) [PMID 12777385]; RPLP1 (CORUM) [PMID 12777385].
ACTA2 is in a complex with RPLP2 (CORUM) [PMID 12777385]; RPS11 (CORUM) [PMID 12777385]; RPS12 (CORUM) [PMID 12777385]; RPS13 (CORUM) [PMID 12777385]; RPS14 (CORUM) [PMID 12777385]; RPS15 (CORUM) [PMID 12777385]; RPS15A (CORUM) [PMID 12777385]; RPS16 (CORUM) [PMID 12777385]; RPS17 (CORUM) [PMID 12777385]; RPS18 (CORUM) [PMID 12777385]; RPS2 (CORUM) [PMID 12777385]; RPS23 (CORUM) [PMID 12777385]; RPS24 (CORUM) [PMID 12777385]; RPS29 (CORUM) [PMID 12777385]; RPS3A (CORUM) [PMID 12777385]; RPS6 (CORUM) [PMID 12777385]; RPS7 (CORUM) [PMID 12777385]; RPS8 (CORUM) [PMID 12777385]; RPS9 (CORUM) [PMID 12777385]; RSL1D1 (CORUM) [PMID 12777385]; SCYL2 (CORUM) [PMID 12777385]; SLC25A5 (CORUM) [PMID 12777385]; SNU13 (CORUM) [PMID 12777385]; SRP14 (CORUM) [PMID 12777385]; SRPK1 (CORUM) [PMID 12777385].
ACTA2 is in a complex with TCOF1 (CORUM) [PMID 12777385]; TOP1 (CORUM) [PMID 12777385]; TUBA1A (CORUM) [PMID 12777385]; TUBB1 (CORUM) [PMID 12777385]; TUFM (CORUM) [PMID 12777385]; U2AF1 (CORUM) [PMID 12777385]; U2AF2 (CORUM) [PMID 12777385]; WAS (CORUM) [PMID 16606694]; WIPF1 (CORUM) [PMID 16606694]; YBX1 (CORUM) [PMID 12777385].